# epithelial attachment variant

Organism: Caenorhabditis elegans
Source: WormBase phenotype annotations

Variations in the adhesion of the layer of cells that cover the external surface of an organism which serves to protect the animal from external environment compared to control.

Genes whose perturbation gives this phenotype (4):
- unc-64 (Syntaxin-1A homolog): (allele) WB:WBVar00143056
- nhr-25 (Nuclear hormone receptor family member nhr-25): (RNAi) WBPaper00024664
- vab-19 (ANK_REP_REGION domain-containing protein): (allele) WBPaper00006290
- pun-1: (allele) WB:WBVar00054647

Further genes annotated to more specific terms (2):
- vab-10 (Calponin-homology (CH) domain-containing protein;GAR domain-containing protein;Microtubule-actin cross-linking factor 1;Nesprin-1;Spectrin beta chain)
- ifa-3 (Intermediate filament protein ifa-3)

Identifier: WBPhenotype:0000076
Parent terms: is a epithelial system physiology variant
Child terms with annotated genes: epidermis cuticle detached (1); epidermis muscle detached (2)
